# potassium ion binding

Organism: Saccharomyces cerevisiae S288C
Source: Gene Ontology annotations
Aspect: molecular function
Evidence codes: IEA electronic annotation

Binding to a potassium ion (K+).

Genes annotated directly (2):
- CDC19 (pyruvate kinase CDC19): enables, IEA
- PYK2 (pyruvate kinase PYK2): enables, IEA

Identifier: GO:0030955
Synonyms: K ion binding
Parent terms: is a alkali metal ion binding
